# colon cancer downregulated

Organism: Homo sapiens
Source: miEAA, Published Diseases mature

microRNAs (229):
hsa-let-7a-5p, hsa-let-7d-5p, hsa-let-7g-3p, hsa-let-7i-3p, hsa-miR-101-3p, hsa-miR-103a-3p, hsa-miR-105-5p, hsa-miR-106a-3p, hsa-miR-106a-5p, hsa-miR-106b-5p, hsa-miR-107, hsa-miR-1181, hsa-miR-1184, hsa-miR-1202, hsa-miR-1203, hsa-miR-1206, hsa-miR-1207-3p, hsa-miR-1208, hsa-miR-1226-5p, hsa-miR-1228-3p, hsa-miR-1233-3p, hsa-miR-1234-3p, hsa-miR-124-5p, hsa-miR-1247-5p, hsa-miR-1251-5p,
hsa-miR-1253, hsa-miR-1255a, hsa-miR-126-3p, hsa-miR-1263, hsa-miR-1266-5p, hsa-miR-127-5p, hsa-miR-1272, hsa-miR-1278, hsa-miR-1282, hsa-miR-1283, hsa-miR-1289, hsa-miR-1291, hsa-miR-1294, hsa-miR-1296-5p, hsa-miR-1301-3p, hsa-miR-1305, hsa-miR-1324, hsa-miR-137-3p, hsa-miR-138-1-3p, hsa-miR-138-2-3p, hsa-miR-139-3p, hsa-miR-140-3p, hsa-miR-141-5p, hsa-miR-143-5p, hsa-miR-144-3p,
hsa-miR-144-5p, hsa-miR-146b-3p, hsa-miR-148a-3p, hsa-miR-153-3p, hsa-miR-1537-3p, hsa-miR-17-3p, hsa-miR-17-5p, hsa-miR-188-3p, hsa-miR-188-5p, hsa-miR-18a-5p, hsa-miR-18b-5p, hsa-miR-191-3p, hsa-miR-1912-3p, hsa-miR-195-5p, hsa-miR-196a-3p, hsa-miR-199b-3p, hsa-miR-200a-5p, hsa-miR-208a-3p, hsa-miR-208b-3p, hsa-miR-20a-3p, hsa-miR-20a-5p, hsa-miR-20b-3p, hsa-miR-20b-5p, hsa-miR-21-5p, hsa-miR-214-3p,
hsa-miR-214-5p, hsa-miR-216a-5p, hsa-miR-216b-5p, hsa-miR-217-5p, hsa-miR-218-1-3p, hsa-miR-219a-1-3p, hsa-miR-219a-5p, hsa-miR-221-5p, hsa-miR-222-3p, hsa-miR-222-5p, hsa-miR-223-5p, hsa-miR-24-1-5p, hsa-miR-24-2-5p, hsa-miR-26b-5p, hsa-miR-27b-3p, hsa-miR-298, hsa-miR-299-5p, hsa-miR-29b-3p, hsa-miR-301a-3p, hsa-miR-301b-3p, hsa-miR-31-3p, hsa-miR-31-5p, hsa-miR-32-3p, hsa-miR-32-5p, hsa-miR-326,
hsa-miR-330-3p, hsa-miR-337-5p, hsa-miR-33a-5p, hsa-miR-33b-5p, hsa-miR-342-3p, hsa-miR-345-5p, hsa-miR-34a-3p, hsa-miR-34c-3p, hsa-miR-34c-5p, hsa-miR-363-3p, hsa-miR-367-5p, hsa-miR-374a-3p, hsa-miR-374a-5p, hsa-miR-374b-5p, hsa-miR-376b-3p, hsa-miR-379-5p, hsa-miR-380-5p, hsa-miR-384, hsa-miR-409-5p, hsa-miR-421, hsa-miR-431-5p, hsa-miR-432-3p, hsa-miR-450b-3p, hsa-miR-450b-5p, hsa-miR-451a,
hsa-miR-452-3p, hsa-miR-454-3p, hsa-miR-455-3p, hsa-miR-485-5p, hsa-miR-487b-3p, hsa-miR-489-3p, hsa-miR-490-3p, hsa-miR-490-5p, hsa-miR-491-3p, hsa-miR-492, hsa-miR-495-3p, hsa-miR-496, hsa-miR-497-3p, hsa-miR-497-5p, hsa-miR-499a-3p, hsa-miR-501-3p, hsa-miR-503-5p, hsa-miR-508-5p, hsa-miR-509-3-5p, hsa-miR-509-5p, hsa-miR-513a-3p, hsa-miR-513b-5p, hsa-miR-515-5p, hsa-miR-516a-5p, hsa-miR-516b-5p,
hsa-miR-518a-3p, hsa-miR-518a-5p, hsa-miR-518d-3p, hsa-miR-518d-5p, hsa-miR-519d-3p, hsa-miR-520c-5p, hsa-miR-520d-3p, hsa-miR-521, hsa-miR-522-5p, hsa-miR-523-3p, hsa-miR-523-5p, hsa-miR-525-3p, hsa-miR-541-3p, hsa-miR-545-3p, hsa-miR-545-5p, hsa-miR-548c-3p, hsa-miR-548d-3p, hsa-miR-548o-3p, hsa-miR-548p, hsa-miR-551b-3p, hsa-miR-554, hsa-miR-555, hsa-miR-556-5p, hsa-miR-558, hsa-miR-561-3p,
hsa-miR-562, hsa-miR-564, hsa-miR-567, hsa-miR-570-3p, hsa-miR-571, hsa-miR-577, hsa-miR-581, hsa-miR-588, hsa-miR-590-5p, hsa-miR-591, hsa-miR-592, hsa-miR-593-5p, hsa-miR-595, hsa-miR-596, hsa-miR-597-5p, hsa-miR-598-3p, hsa-miR-600, hsa-miR-603, hsa-miR-604, hsa-miR-606, hsa-miR-607, hsa-miR-612, hsa-miR-616-5p, hsa-miR-621, hsa-miR-623,
hsa-miR-627-5p, hsa-miR-631, hsa-miR-633, hsa-miR-635, hsa-miR-640, hsa-miR-641, hsa-miR-646, hsa-miR-650, hsa-miR-652-3p, hsa-miR-654-3p, hsa-miR-654-5p, hsa-miR-660-5p, hsa-miR-7-2-3p, hsa-miR-760, hsa-miR-767-5p, hsa-miR-802, hsa-miR-874-3p, hsa-miR-887-3p, hsa-miR-888-3p, hsa-miR-891a-5p, hsa-miR-891b, hsa-miR-9-3p, hsa-miR-922, hsa-miR-92a-3p, hsa-miR-93-5p,
hsa-miR-933, hsa-miR-934, hsa-miR-96-3p, hsa-miR-96-5p
